Organism: Homo sapiens
Source: Human Protein Atlas (part 1 of 2)

Genes (758):
- TCN2: (lineage enriched, 66.4 nTPM)
- MYO7A: (lineage enriched, 2.6 nTPM)
- DDX60L: (group enriched, 13.3 nTPM)
- GPR162: (group enriched, 6.9 nTPM)
- SERPING1: (group enriched, 25.7 nTPM)
- HLA-DPA1 (major histocompatibility complex, class II, DP alpha 1): (group enriched, 1069.2 nTPM)
- TIMP2: (group enriched, 5.1 nTPM)
- ACSS2: (group enriched, 21.8 nTPM)
- BMP4: (group enriched, 1.9 nTPM)
- SLC27A3 (solute carrier family 27 member 3): (group enriched, 11.1 nTPM)
- IRAK3: (group enriched, 42.3 nTPM)
- CPVL: (group enriched, 1139.6 nTPM)
- CD302: (group enriched, 33.0 nTPM)
- UBXN11: (group enriched, 94.2 nTPM)
- UBE2E2 (ubiquitin conjugating enzyme E2 E2): (group enriched, 55.0 nTPM)
- SNCA: (group enriched, 67.2 nTPM)
- PVR: (group enriched, 5.1 nTPM)
- BST1: (group enriched, 258.3 nTPM)
- EDN1: (lineage enriched, 4.9 nTPM)
- SFTPD: (lineage enriched, 36.5 nTPM)
- F5: (group enriched, 4.1 nTPM)
- RNASE1: (group enriched, 9.7 nTPM)
- TST: (group enriched, 17.7 nTPM)
- GPX1: (group enriched, 1183.5 nTPM)
- CLIC2: (group enriched, 18.6 nTPM)
- NR4A1: (lineage enriched, 54.4 nTPM)
- AFMID: (group enriched, 17.2 nTPM)
- TIAM1: (group enriched, 12.4 nTPM)
- S100A9 (S100 calcium binding protein A9): (group enriched, 24645.2 nTPM)
- SIRPB1: (group enriched, 503.9 nTPM)
- PGLYRP2: (group enriched, 5.1 nTPM)
- PHLDA2: (group enriched, 1.2 nTPM)
- HSD17B4: (group enriched, 25.6 nTPM)
- SIGLEC15: (group enriched, 3.0 nTPM)
- CD300LB: (group enriched, 31.7 nTPM)
- TRIB1: (group enriched, 3.5 nTPM)
- FGD2: (group enriched, 72.0 nTPM)
- DGKG: (group enriched, 2.1 nTPM)
- CTSB: (group enriched, 610.5 nTPM)
- RAB31: (group enriched, 51.6 nTPM)
- MRAS: (lineage enriched, 25.3 nTPM)
- RETN: (group enriched, 171.1 nTPM)
- TPM1: (group enriched, 19.2 nTPM)
- DAPK1: (group enriched, 15.3 nTPM)
- GUCY1A1 (guanylate cyclase 1 soluble subunit alpha 1): (group enriched, 10.1 nTPM)
- CEBPA: (group enriched, 15.8 nTPM)
- LGALS3BP: (group enriched, 27.2 nTPM)
- LPL: (lineage enriched, 4.2 nTPM)
- NLRP6: (group enriched, 4.6 nTPM)
- CD300H: (lineage enriched, 1135.8 nTPM)
- MAP2K6: (group enriched, 22.0 nTPM)
- DPCD: (group enriched, 22.3 nTPM)
- HCAR3: (group enriched, 84.6 nTPM)
- STK38L: (group enriched, 33.1 nTPM)
- LYNX1-SLURP2: (lineage enriched, 1.4 nTPM)
- CXCL2: (lineage enriched, 1.1 nTPM)
- ADORA2B: (group enriched, 5.9 nTPM)
- RNF144B: (group enriched, 72.3 nTPM)
- RHOB: (group enriched, 13.4 nTPM)
- CRYBG3: (group enriched, 1.4 nTPM)
- OAF: (group enriched, 3.3 nTPM)
- LDHD: (group enriched, 4.8 nTPM)
- TNFSF13B (TNF superfamily member 13b): (group enriched, 352.4 nTPM)
- IFI27: (group enriched, 8.2 nTPM)
- CPED1 (cadherin like and PC-esterase domain containing 1): (group enriched, 11.4 nTPM)
- BATF3: (group enriched, 99.6 nTPM)
- C1QC: (lineage enriched, 56.5 nTPM)
- TMEM91: (group enriched, 52.0 nTPM)
- STK3: (group enriched, 8.4 nTPM)
- INAFM2: (group enriched, 1.1 nTPM)
- S100A12: (group enriched, 1326.0 nTPM)
- NRG1: (lineage enriched, 53.9 nTPM)
- SIDT2: (lineage enriched, 152.0 nTPM)
- SEMA4A: (group enriched, 132.8 nTPM)
- MTSS1: (group enriched, 169.7 nTPM)
- TLR5: (group enriched, 30.8 nTPM)
- FNIP2 (folliculin interacting protein 2): (group enriched, 7.2 nTPM)
- NFKBIZ: (group enriched, 34.1 nTPM)
- MTHFS (methenyltetrahydrofolate synthetase): (group enriched, 48.9 nTPM)
- KLHDC8B: (group enriched, 8.4 nTPM)
- MSLN: (group enriched, 1.8 nTPM)
- SGK1: (group enriched, 43.5 nTPM)
- ENG: (group enriched, 28.2 nTPM)
- MEGF9: (group enriched, 7.4 nTPM)
- FAM110A: (group enriched, 249.3 nTPM)
- CD68: (group enriched, 3764.8 nTPM)
- PPM1N: (lineage enriched, 137.2 nTPM)
- HMOX1: (lineage enriched, 331.0 nTPM)
- MACROH2A2: (group enriched, 5.4 nTPM)
- HLA-DMA: (group enriched, 3.8 nTPM)
- KMO: (group enriched, 34.0 nTPM)
- NUP214: (group enriched, 419.3 nTPM)
- CSF2RA: (group enriched, 160.9 nTPM)
- ELANE: (group enriched, 4.0 nTPM)
- SULT1A3: (group enriched, 64.6 nTPM)
- ERRFI1: (lineage enriched, 2.0 nTPM)
- SULT1A1: (group enriched, 245.3 nTPM)
- BATF2: (group enriched, 5.3 nTPM)
- CLPB: (group enriched, 15.5 nTPM)
- CLTCL1: (group enriched, 2.1 nTPM)
- PLXNB2: (group enriched, 21.3 nTPM)
- PRMT2IP: (group enriched, 16.3 nTPM)
- SETD9: (group enriched, 3.2 nTPM)
- NAIP: (group enriched, 8.3 nTPM)
- SLC18A1: (lineage enriched, 2.8 nTPM)
- GPR20: (lineage enriched, 4.3 nTPM)
- CRISP3 (cysteine rich secretory protein 3): (group enriched, 1.2 nTPM)
- NRROS: (group enriched, 1.1 nTPM)
- LRMDA: (group enriched, 58.0 nTPM)
- HDAC9: (group enriched, 24.3 nTPM)
- CPM: (group enriched, 21.1 nTPM)
- LYNX1: (lineage enriched, 17.6 nTPM)
- FAM114A1: (group enriched, 3.6 nTPM)
- ASPHD2: (group enriched, 5.3 nTPM)
- TMEM176B: (lineage enriched, 866.3 nTPM)
- KIAA0513 (KIAA0513): (group enriched, 23.5 nTPM)
- LY86: (group enriched, 427.5 nTPM)
- TNFRSF8: (lineage enriched, 97.0 nTPM)
- SULT1A4: (group enriched, 24.5 nTPM)
- GNA15: (group enriched, 29.1 nTPM)
- SIGLEC10 (sialic acid binding Ig like lectin 10): (group enriched, 542.7 nTPM)
- FCN1: (lineage enhanced, 1694.0 nTPM)
- ENSG00000259171: (group enriched, 9.9 nTPM)
- EGFL7 (EGF like domain multiple 7): (group enriched, 6.2 nTPM)
- BACH1: (group enriched, 51.3 nTPM)
- MS4A7: (lineage enriched, 1495.7 nTPM)
- TDRD9: (lineage enriched, 1.5 nTPM)
- CFP: (group enriched, 1275.0 nTPM)
- ALDH3B1: (group enriched, 119.2 nTPM)
- SLC6A12: (group enriched, 7.0 nTPM)
- MCOLN1: (group enriched, 105.7 nTPM)
- CD86: (group enriched, 85.6 nTPM)
- MAP7: (group enriched, 3.1 nTPM)
- LILRA6: (group enriched, 3.9 nTPM)
- TTYH3: (lineage enriched, 9.9 nTPM)
- SLC37A2: (group enriched, 19.3 nTPM)
- EPS8: (lineage enriched, 22.3 nTPM)
- ZNF385A: (group enriched, 32.9 nTPM)
- SLC22A16: (group enriched, 7.0 nTPM)
- MTMR11: (group enriched, 1.3 nTPM)
- GPR137B: (group enriched, 7.3 nTPM)
- FBN2 (fibrillin 2): (lineage enriched, 2.2 nTPM)
- TGFBI: (group enriched, 252.5 nTPM)
- MANBA: (group enriched, 9.1 nTPM)
- GALNS: (group enriched, 17.5 nTPM)
- CRYBB1: (lineage enriched, 10.3 nTPM)
- MITF: (group enriched, 10.3 nTPM)
- C1QB: (lineage enriched, 142.5 nTPM)
- LILRA1: (lineage enriched, 169.8 nTPM)
- FZD1: (lineage enriched, 2.8 nTPM)
- TYMP (thymidine phosphorylase): (group enriched, 137.0 nTPM)
- GM2A: (group enriched, 40.2 nTPM)
- EVI2B: (group enriched, 383.9 nTPM)
- SLITRK4: (group enriched, 4.1 nTPM)
- NADK (NAD kinase): (group enriched, 163.3 nTPM)
- SULT1A2: (group enriched, 11.2 nTPM)
- C1orf53: (lineage enriched, 9.0 nTPM)
- OSCAR: (group enriched, 41.9 nTPM)
- CES1: (group enriched, 109.7 nTPM)
- NATD1: (group enriched, 1.3 nTPM)
- GPNMB: (lineage enriched, 3.9 nTPM)
- PTGS1: (group enriched, 13.1 nTPM)
- NCOA4: (group enriched, 363.8 nTPM)
- RBM47: (group enriched, 45.5 nTPM)
- CCDC149: (lineage enriched, 1.5 nTPM)
- NDST1 (N-deacetylase and N-sulfotransferase 1): (group enriched, 5.5 nTPM)
- KYNU (kynureninase): (group enriched, 142.9 nTPM)
- TNS3: (group enriched, 4.3 nTPM)
- RBP7: (group enriched, 312.6 nTPM)
- PIK3R3 (phosphoinositide-3-kinase regulatory subunit 3): (group enriched, 2.4 nTPM)
- VNN1: (group enriched, 13.7 nTPM)
- GIMAP1-GIMAP5: (group enriched, 38.0 nTPM)
- IFIT3: (group enriched, 125.2 nTPM)
- LTF: (group enriched, 17.0 nTPM)
- NOD2: (group enriched, 21.7 nTPM)
- ANKRD22: (group enriched, 3.1 nTPM)
- IL4I1: (group enriched, 36.6 nTPM)
- MS4A14: (lineage enriched, 8.0 nTPM)
- SIRPA: (group enriched, 24.1 nTPM)
- UPK3A: (group enriched, 32.2 nTPM)
- SPRED1 (sprouty related EVH1 domain containing 1): (lineage enriched, 1.4 nTPM)
- SLC31A2: (group enriched, 424.7 nTPM)
- CEBPB: (group enriched, 7.7 nTPM)
- RNH1: (group enriched, 300.5 nTPM)
- PLBD1: (group enriched, 663.4 nTPM)
- RTN1: (group enriched, 2.4 nTPM)
- CDC42EP2: (group enriched, 120.0 nTPM)
- PGD: (group enriched, 321.6 nTPM)
- PALM: (lineage enriched, 1.9 nTPM)
- NOTCH2NLR: (group enriched, 5.2 nTPM)
- CCL8: (lineage enriched, 3.4 nTPM)
- ETV7: (group enriched, 5.7 nTPM)
- SOX4: (group enriched, 22.1 nTPM)
- SIGLEC16: (group enriched, 2.9 nTPM)
- GPR35: (group enriched, 44.7 nTPM)
- NEFH: (lineage enriched, 4.7 nTPM)
- CKB: (lineage enriched, 292.6 nTPM)
- IQSEC2: (group enriched, 10.4 nTPM)
- DUSP6: (group enriched, 845.6 nTPM)
- CD93: (group enriched, 25.8 nTPM)
- OLFM1: (group enriched, 2.8 nTPM)
- XPNPEP2: (group enriched, 2.8 nTPM)
- THEMIS2: (group enriched, 457.0 nTPM)
- HOXA1: (group enriched, 7.0 nTPM)
- IFI30: (group enriched, 14264.3 nTPM)
- F13A1: (group enriched, 141.3 nTPM)
- ASGR2: (group enriched, 110.6 nTPM)
- C2: (lineage enriched, 26.1 nTPM)
- CTTNBP2: (lineage enriched, 7.9 nTPM)
- DMXL2: (group enriched, 2.8 nTPM)
- TLR1: (group enriched, 43.0 nTPM)
- SLC8A1: (group enriched, 12.3 nTPM)
- ETS2 (ETS proto-oncogene 2, transcription factor): (group enriched, 32.5 nTPM)
- PHLDA1: (group enriched, 1.1 nTPM)
- PGA4 (pepsinogen A4): (lineage enriched, 10.8 nTPM)
- MPZL2: (group enriched, 11.7 nTPM)
- GSTA4: (lineage enriched, 20.1 nTPM)
- PID1: (group enriched, 79.5 nTPM)
- TAX1BP3: (group enriched, 78.9 nTPM)
- LYL1: (group enriched, 2.8 nTPM)
- HK3: (group enriched, 201.4 nTPM)
- PPP1R17 (protein phosphatase 1 regulatory subunit 17): (lineage enriched, 52.2 nTPM)
- CEBPD: (group enriched, 19.9 nTPM)
- SH3TC1: (group enriched, 25.2 nTPM)
- CD1D: (group enriched, 139.1 nTPM)
- CEACAM8: (group enriched, 1.1 nTPM)
- JUNB: (group enriched, 182.7 nTPM)
- CYP1B1: (lineage enriched, 157.2 nTPM)
- ABCC3: (lineage enriched, 6.4 nTPM)
- CLEC4G: (group enriched, 18.8 nTPM)
- CACNA2D4: (group enriched, 4.4 nTPM)
- CDYL2: (lineage enriched, 4.0 nTPM)
- MGST1: (group enriched, 171.3 nTPM)
- TRPM4: (group enriched, 4.3 nTPM)
- CD1A: (group enriched, 6.4 nTPM)
- SPOCK3: (group enriched, 1.2 nTPM)
- SCLT1: (group enriched, 31.3 nTPM)
- ZYX: (group enriched, 83.8 nTPM)
- CHST2: (group enriched, 11.4 nTPM)
- PILRB: (group enriched, 76.0 nTPM)
- MRTFA: (group enriched, 58.9 nTPM)
- CDK2AP1: (group enriched, 176.5 nTPM)
- PTPRJ: (group enriched, 4.8 nTPM)
- SLC24A4: (lineage enriched, 14.7 nTPM)
- GFRA2 (GDNF family receptor alpha 2): (group enriched, 9.3 nTPM)
- EIF4E3: (group enriched, 4.2 nTPM)
- HNMT: (group enriched, 111.1 nTPM)
- EPB41L3: (lineage enriched, 12.5 nTPM)
- LRP1: (group enriched, 4.3 nTPM)
- SCIMP: (group enriched, 267.0 nTPM)
- GHRL: (group enriched, 11.1 nTPM)
- HLA-DRB1: (group enriched, 313.1 nTPM)
- TBC1D16: (lineage enhanced, 2.3 nTPM)
- FCGR1A: (group enriched, 137.1 nTPM)
- CYSRT1: (lineage enriched, 1.0 nTPM)
- LILRB2: (group enriched, 152.2 nTPM)
- STK40: (group enriched, 12.0 nTPM)
- TAGLN (transgelin): (lineage enriched, 63.9 nTPM)
- CTNND1: (group enriched, 9.4 nTPM)
- RXRA: (group enriched, 12.9 nTPM)
- MEF2C: (group enriched, 82.7 nTPM)
- PLAUR: (group enriched, 553.8 nTPM)
- SAT1: (group enriched, 2462.2 nTPM)
- ENSG00000289690: (group enriched, 1.5 nTPM)
- IFIT1: (group enriched, 21.7 nTPM)
- IL13RA1 (interleukin 13 receptor subunit alpha 1): (group enriched, 10.9 nTPM)
- PTPRE (protein tyrosine phosphatase receptor type E): (group enriched, 177.0 nTPM)
- FPR3: (group enriched, 6.7 nTPM)
- ATF5: (group enriched, 18.3 nTPM)
- SIGLEC11: (group enriched, 1.3 nTPM)
- ABCC6: (lineage enriched, 3.9 nTPM)
- SMARCD3: (group enriched, 5.5 nTPM)
- CHST7: (group enriched, 10.3 nTPM)
- MAFB: (lineage enriched, 121.9 nTPM)
- MAP3K7CL: (group enriched, 14.1 nTPM)
- TMEM121B: (group enriched, 1.1 nTPM)
- HEG1: (group enriched, 1.3 nTPM)
- KCTD15: (group enriched, 5.0 nTPM)
- SERPINA2: (group enriched, 2.2 nTPM)
- GRN: (group enriched, 2059.0 nTPM)
- CST3: (group enriched, 6434.2 nTPM)
- PAQR4 (progestin and adipoQ receptor family member 4): (lineage enriched, 3.6 nTPM)
- GPRC5C: (group enriched, 3.8 nTPM)
- MTARC1: (group enriched, 36.5 nTPM)
- HLA-DQB1: (group enriched, 149.8 nTPM)
- SERPINA1: (group enriched, 4540.7 nTPM)
- NBPF26 (NBPF member 26): (group enriched, 5.7 nTPM)
- MARCO: (lineage enriched, 56.6 nTPM)
- CDKN1A: (group enriched, 74.9 nTPM)
- TLR4: (group enriched, 65.9 nTPM)
- RAB13: (group enriched, 7.0 nTPM)
- VIPR1: (group enriched, 1.8 nTPM)
- FRMD3: (group enriched, 3.4 nTPM)
- TMEM150B: (group enriched, 5.7 nTPM)
- ATP6V1A: (group enriched, 34.8 nTPM)
- ITPRID2: (group enriched, 5.1 nTPM)
- ZNF703: (lineage enriched, 4.3 nTPM)
- ITLN1: (lineage enriched, 24.2 nTPM)
- BID: (group enriched, 990.5 nTPM)
- FLVCR2: (group enriched, 14.6 nTPM)
- LILRA2: (group enriched, 11.7 nTPM)
- SLC1A3: (group enriched, 1.5 nTPM)
- BLVRB: (group enriched, 466.2 nTPM)
- OPRL1: (group enriched, 12.5 nTPM)
- S100A8: (group enriched, 26966.7 nTPM)
- HAVCR2: (group enriched, 62.7 nTPM)
- CALCRL: (group enriched, 2.6 nTPM)
- XYLT1 (xylosyltransferase 1): (lineage enriched, 2.0 nTPM)
- CCDC88A: (group enriched, 7.1 nTPM)
- CORO2A (coronin 2A): (group enriched, 7.8 nTPM)
- LKAAEAR1: (lineage enriched, 13.0 nTPM)
- SGCA: (group enriched, 1.4 nTPM)
- RASSF4: (group enriched, 85.0 nTPM)
- SWAP70: (group enriched, 29.6 nTPM)
- S100Z: (group enriched, 39.7 nTPM)
- AMPD2: (group enriched, 44.8 nTPM)
- LILRB1: (lineage enriched, 74.2 nTPM)
- AIF1: (group enriched, 7784.5 nTPM)
- CLEC5A: (lineage enriched, 9.1 nTPM)
- PAPSS2: (group enriched, 7.7 nTPM)
- CXCL10: (lineage enriched, 52.5 nTPM)
- TUBB2A: (group enriched, 1.6 nTPM)
- FTL: (group enriched, 102246.5 nTPM)
- THAP10: (lineage enriched, 4.2 nTPM)
- FCGR3A: (lineage enriched, 4107.1 nTPM)
- SEMA3A: (lineage enriched, 1.5 nTPM)
- NR1D1: (group enriched, 5.6 nTPM)
- ACVRL1: (group enriched, 1.5 nTPM)
- LYST: (group enriched, 52.4 nTPM)
- OCRL: (group enriched, 3.7 nTPM)
- MS4A4A: (group enriched, 83.2 nTPM)
- NPC2: (group enriched, 1776.9 nTPM)
- FOLR3: (group enriched, 325.3 nTPM)
- CDKN2B: (lineage enriched, 9.0 nTPM)
- APOBEC3A: (lineage enriched, 1008.2 nTPM)
- C3: (lineage enriched, 14.5 nTPM)
- STEAP3 (STEAP3 metalloreductase): (group enriched, 2.7 nTPM)
- TNFSF10 (TNF superfamily member 10): (group enriched, 214.1 nTPM)
- LILRB4: (group enriched, 11.0 nTPM)
- SLC11A1: (group enriched, 6.1 nTPM)
- CCPG1: (group enriched, 84.8 nTPM)
- PLOD3: (group enriched, 22.6 nTPM)
- TCF7L2: (lineage enriched, 61.8 nTPM)
- FMNL2: (lineage enriched, 1.2 nTPM)
- FCHO2: (group enriched, 6.6 nTPM)
- P2RY13: (group enriched, 186.3 nTPM)
- KIF23 (kinesin family member 23): (group enriched, 1.2 nTPM)
- C9orf72: (group enriched, 44.8 nTPM)
- ALOX15B: (group enriched, 3.9 nTPM)
- GIMAP7: (group enriched, 669.9 nTPM)
- KCNMB1: (group enriched, 5.9 nTPM)
- RXFP2: (lineage enriched, 1.7 nTPM)
- SGMS2: (group enriched, 3.7 nTPM)
- LILRB3: (group enriched, 15.3 nTPM)
- SH2B2: (group enriched, 1.6 nTPM)
- DPYSL2: (group enriched, 74.5 nTPM)
- KCTD11: (group enriched, 3.5 nTPM)
- SIRPB2 (signal regulatory protein beta 2): (group enriched, 51.1 nTPM)
- RAB34: (group enriched, 51.1 nTPM)
- STAC3: (group enriched, 5.8 nTPM)
- CTSL: (lineage enriched, 196.2 nTPM)
- FCAR: (group enriched, 1.3 nTPM)
- VASP: (group enriched, 50.1 nTPM)
- NHSL2: (group enriched, 7.1 nTPM)
- MFAP4: (group enriched, 1.9 nTPM)
- ACY3: (group enriched, 34.3 nTPM)
- S100A10: (group enriched, 1239.0 nTPM)
- TACSTD2: (group enriched, 4.2 nTPM)
- DLC1: (group enriched, 1.1 nTPM)
- HLA-DOA: (group enriched, 6.0 nTPM)
- CCL2: (group enriched, 7.6 nTPM)
- TFEC: (group enriched, 7.1 nTPM)
- JAML: (group enriched, 1025.5 nTPM)
- DENND2B: (lineage enriched, 2.9 nTPM)
- ATP6V1B2: (group enriched, 682.6 nTPM)
- MYCL: (group enriched, 17.3 nTPM)
- RPP25: (group enriched, 10.1 nTPM)
- DBNDD2: (group enriched, 12.5 nTPM)
- NPEPL1: (group enriched, 18.9 nTPM)
- LIPA: (group enriched, 355.8 nTPM)
- TLR2 (toll like receptor 2): (group enriched, 200.3 nTPM)

Gene class: Elevated expression in monocytes (blood lineage)
